# cellulose biosynthetic process

Organism: Dictyostelium discoideum
Source: Gene Ontology annotations
Aspect: biological process
Evidence codes: IBA biological aspect of ancestor; IDA direct assay; IMP mutant phenotype

The chemical reactions and pathways resulting in the formation of cellulose, a linear beta1-4 glucan of molecular mass 50-400 kDa with the pyranose units in the -4C1 conformation.

Genes annotated directly (3):
- ugpB (UDP-glucose pyrophosphorylase 2): acts upstream of or within, IMP PMID:18424909
- dcsA (UDP-glucose:1,4-beta-D-glucan 4-beta-D-glucosyltransferase): involved in, IDA PMID:10681463; IBA
- iplA (Ca2+ channel): acts upstream of or within, IMP PMID:18077554

Identifier: GO:0030244
Synonyms: cellulose anabolism; cellulose biosynthesis; cellulose formation; cellulose synthesis
Parent terms: is a cellulose metabolic process; is a beta-glucan biosynthetic process
